Organism: Homo sapiens
Source: MSigDB 2026.2.Hs, Reactome pathways

Members (18):
- ALDH1A3 (aldehyde dehydrogenase 1 family member A3)
- ANKRD30A (ankyrin repeat domain 30A)
- CD24 (CD24 molecule)
- CSN2 (casein beta)
- ELF5 (E74 like ETS transcription factor 5)
- EPCAM (epithelial cell adhesion molecule)
- ESR1 (estrogen receptor 1)
- ITGA6 (integrin subunit alpha 6)
- KIT (KIT proto-oncogene, receptor tyrosine kinase)
- KRT18 (keratin 18)
- KRT19 (keratin 19)
- KRT8 (keratin 8)
- LALBA (lactalbumin alpha)
- MFGE8 (milk fat globule EGF and factor V/VIII domain containing)
- MUC1 (mucin 1, cell surface associated)
- PGR (progesterone receptor)
- PRL (prolactin)
- SLPI (secretory leukocyte peptidase inhibitor)

Gene list: REACTOME_DEVELOPMENTAL_LINEAGE_OF_MAMMARY_GLAND_ALVEOLAR_CELLS
Developmental Lineage of Mammary Gland Alveolar Cells
Exact source: R-HSA-9927426
